Organism: Rattus norvegicus
Source: Rat Genome Database disease ontology annotations
Evidence codes: ISO sequence orthology

Genes annotated directly (15):
- Creld1 (CRELD disulfide isomerase 1): ISO from ClinVar PMID:25741868
- Glyr1 (glyoxylate reductase 1 homolog): ISO from ClinVar PMID:25741868
- Nrg1 (neuregulin 1): ISO from CTD PMID:39689756
- Efemp1 (EGF-like fibulin extracellular matrix protein 1): ISO from ClinVar PMID:25741868
- Selenon (selenoprotein N): ISO from ClinVar PMID:12192640
- Megf10 (multiple EGF-like domains 10): ISO from ClinVar PMID:25741868
- Ptpn11 (protein tyrosine phosphatase, non-receptor type 11): ISO from ClinVar PMID:25741868
- Mecp2 (methyl CpG binding protein 2): ISO from ClinVar
- Col6a3 (collagen type VI alpha 3 chain): ISO from ClinVar PMID:25741868
- Afg2a (AAA ATPase AFG2A): ISO from ClinVar PMID:25741868
- Tbcd (tubulin folding cofactor D): ISO from ClinVar PMID:25741868
- Slc12a2 (solute carrier family 12 member 2): ISO from ClinVar PMID:25741868
- Hmox1 (heme oxygenase 1): ISO from CTD PMID:20378827
- Eif5a (eukaryotic translation initiation factor 5A): ISO from ClinVar
- Mpo (myeloperoxidase): ISO from ClinVar PMID:15108282

Further genes annotated to more specific terms (1):
Nos3

Disease: gastroparesis
Chronic delayed gastric emptying. Gastroparesis may be caused by motor dysfunction or paralysis of STOMACH muscles or may be associated with other systemic diseases such as DIABETES MELLITUS.
Identifier: DOID:11914
Synonyms: gastric atonia; gastric stasis; gastroparalysis; gastropareses; gastroparesis syndrome
Parent terms: is a functional gastric disease; is a stomach disease; is a Paralysis
Child terms with annotated genes: Diabetic Gastroparesis (1)
